GO term: nucleolus (part 2 of 2)
Species: Mus musculus
Database: Gene Ontology annotations
Description: A small, dense body one or more of which are present in the nucleus of eukaryotic cells. It is rich in RNA and protein, is not bounded by a limiting membrane, and is not seen during mitosis. Its prime function is the transcription of the nucleolar DNA into 45S ribosomal-precursor RNA, the processing of this RNA into 5.8S, 18S, and 28S components of ribosomal RNA, and the association of these components with 5S RNA and proteins synthesized outside the nucleolus. This association results in the formation of ribonucleoprotein precursors; these pass into the cytoplasm and mature into the 40S and 60S subunits of the ribosome.
Identifier: GO:0005730
Parent terms: is a intracellular membraneless organelle; part of nuclear lumen
Child terms with annotated genes: RNA polymerase I transcription regulator complex (5); fibrillar center (182); dense fibrillar component (7); granular component (9); nucleolar ribonuclease P complex (10); RNA polymerase I complex (13); nucleolar chromatin (1); box H/ACA snoRNP complex (5); small-subunit processome (73); Pwp2p-containing subcomplex of 90S preribosome (4); t-UTP complex (2); UTP-C complex (2); Mpp10 complex (3); eNoSc complex (3); PeBoW complex (3); nucleolar exosome (RNase complex) (10); B-WICH complex (8)
Aspect: cellular component
Evidence codes: EXP inferred from experiment; IBA biological aspect of ancestor; IDA direct assay; IEA electronic annotation; IMP mutant phenotype; ISA sequence alignment; ISO sequence orthology; ISS sequence or structural similarity; NAS non-traceable author statement; TAS traceable author statement

Genes annotated directly: located in, IEA, continued:
Gm24579, Gm24580, Gm24581, Gm24595, Gm24598, Gm24599, Gm24607, Gm24608, Gm24610, Gm24613, Gm24615, Gm24616, Gm24620, Gm24625, Gm24637, Gm24638, Gm24644, Gm24648, Gm24656, Gm24665, Gm24670, Gm24677, Gm24679, Gm24680, Gm24681,
Gm24696, Gm24698, Gm24706, Gm24709, Gm24717, Gm24718, Gm24719, Gm24723, Gm24726, Gm24727, Gm24728, Gm24729, Gm24730, Gm24731, Gm24745, Gm24751, Gm24770, Gm24771, Gm24774, Gm24780, Gm24781, Gm24782, Gm24787, Gm24789, Gm24790,
Gm24791, Gm24792, Gm24793, Gm24794, Gm24799, Gm24837, Gm24838, Gm24843, Gm24844, Gm24850, Gm24853, Gm24869, Gm24879, Gm24884, Gm24886, Gm24888, Gm24889, Gm24891, Gm24895, Gm24896, Gm24902, Gm24903, Gm24907, Gm24908, Gm24911,
Gm24912, Gm24916, Gm24918, Gm24920, Gm24942, Gm24948, Gm24949, Gm24957, Gm24958, Gm24963, Gm24966, Gm24969, Gm24981, Gm24982, Gm24983, Gm24984, Gm24985, Gm24986, Gm24987, Gm24988, Gm24989, Gm24992, Gm24994, Gm24998, Gm25009,
Gm25013, Gm25015, Gm25016, Gm25038, Gm25058, Gm25059, Gm25066, Gm25074, Gm25076, Gm25079, Gm25088, Gm25089, Gm25090, Gm25091, Gm25092, Gm25093, Gm25094, Gm25095, Gm25096, Gm25107, Gm25113, Gm25116, Gm25117, Gm25120, Gm25121,
Gm25125, Gm25128, Gm25129, Gm25133, Gm25136, Gm25138, Gm25139, Gm25148, Gm25151, Gm25152, Gm25156, Gm25161, Gm25162, Gm25166, Gm25167, Gm25168, Gm25169, Gm25170, Gm25175, Gm25183, Gm25185, Gm25187, Gm25188, Gm25194, Gm25200,
Gm25214, Gm25215, Gm25216, Gm25222, Gm25224, Gm25226, Gm25227, Gm25229, Gm25232, Gm25244, Gm25261, Gm25264, Gm25272, Gm25274, Gm25275, Gm25276, Gm25278, Gm25290, Gm25291, Gm25296, Gm25311, Gm25314, Gm25336, Gm25342, Gm25344,
Gm25345, Gm25346, Gm25357, Gm25369, Gm25370, Gm25373, Gm25375, Gm25376, Gm25377, Gm25378, Gm25379, Gm25383, Gm25387, Gm25388, Gm25391, Gm25394, Gm25395, Gm25396, Gm25402, Gm25406, Gm25407, Gm25408, Gm25409, Gm25410, Gm25415,
Gm25417, Gm25418, Gm25419, Gm25420, Gm25422, Gm25429, Gm25434, Gm25436, Gm25437, Gm25438, Gm25439, Gm25443, Gm25449, Gm25456, Gm25459, Gm25460, Gm25466, Gm25480, Gm25483, Gm25485, Gm25487, Gm25490, Gm25492, Gm25495, Gm25496,
Gm25497, Gm25498, Gm25499, Gm25501, Gm25502, Gm25506, Gm25517, Gm25519, Gm25520, Gm25526, Gm25528, Gm25539, Gm25546, Gm25550, Gm25561, Gm25562, Gm25564, Gm25569, Gm25582, Gm25588, Gm25592, Gm25604, Gm25607, Gm25608, Gm25610,
Gm25611, Gm25612, Gm25613, Gm25614, Gm25615, Gm25624, Gm25631, Gm25635, Gm25636, Gm25646, Gm25648, Gm25651, Gm25653, Gm25658, Gm25663, Gm25665, Gm25668, Gm25683, Gm25697, Gm25711, Gm25715, Gm25723, Gm25724, Gm25725, Gm25726,
Gm25727, Gm25744, Gm25756, Gm25757, Gm25758, Gm25759, Gm25760, Gm25761, Gm25762, Gm25763, Gm25764, Gm25765, Gm25766, Gm25767, Gm25769, Gm25770, Gm25771, Gm25776, Gm25777, Gm25788, Gm25789, Gm25791, Gm25795, Gm25800, Gm25802,
Gm25803, Gm25804, Gm25821, Gm25824, Gm25826, Gm25830, Gm25832, Gm25833, Gm25835, Gm25836, Gm25846, Gm25848, Gm25852, Gm25853, Gm25854, Gm25855, Gm25856, Gm25857, Gm25860, Gm25861, Gm25862, Gm25866, Gm25870, Gm25874, Gm25877,
Gm25878, Gm25880, Gm25894, Gm25896, Gm25901, Gm25904, Gm25906, Gm25909, Gm25910, Gm25913, Gm25915, Gm25916, Gm25917, Gm25919, Gm25921, Gm25922, Gm25934, Gm25936, Gm25944, Gm25965, Gm25967, Gm25970, Gm25973, Gm25975, Gm25976,
Gm25977, Gm25979, Gm25989, Gm25999, Gm26003, Gm26005, Gm26006, Gm26012, Gm26013, Gm26014, Gm26015, Gm26016, Gm26018, Gm26019, Gm26021, Gm26029, Gm26036, Gm26040, Gm26048, Gm26070, Gm26074, Gm26075, Gm26077, Gm26078, Gm26079,
Gm26080, Gm26081, Gm26082, Gm26085, Gm26088, Gm26097, Gm26100, Gm26109, Gm26123, Gm26130, Gm26132, Gm26144, Gm26145, Gm26147, Gm26148, Gm26153, Gm26162, Gm26163, Gm26165, Gm26169, Gm26172, Gm26175, Gm26179, Gm26182, Gm26183,
Gm26184, Gm26200, Gm26202, Gm26205, Gm26208, Gm26211, Gm26224, Gm26225, Gm26236, Gm26247, Gm26251, Gm26262, Gm26272, Gm26273, Gm26276, Gm26277, Gm26278, Gm26286, Gm26287, Gm26288, Gm26289, Gm26291, Gm26293, Gm26297, Gm26306,
Gm26307, Gm26310, Gm26326, Gm26330, Gm26337, Gm26341, Gm26342, Gm26343, Gm26344, Gm26345, Gm26347, Gm26349, Gm26352, Gm26354, Gm26358, Gm26365, Gm26366, Gm26367, Gm26368, Gm26387, Gm26395, Gm26396, Gm26397, Gm26401, Gm26404,
Gm26406, Gm26408, Gm26416, Gm26417, Gm26418, Gm26419, Gm26421, Gm26422, Gm26423, Gm26432, Gm26436, Gm26440, Gm26447, Gm26458, Gm26466, Gm26489, Gm26490, Gm26493, Gm26494, Gm26495, Gm26504, Gm26922, Gm27414, Gm27991, Gm28967,
Gm29170, Gm29362, Gpatch2, Gtpbp10, Hspa8, Hspa9, Hus1, Hus1b, Isg20l2, Kdm2b, Kdm5a, Krt18, Lrrc34, Mir1291, Mir1843a, Mir1843b, Mir3069, Mir3096, Mir3535, Mir6516, Mir664, Mir7650, Mtrex, Mus81, Nek2,
Nf1, Nhp2, Nkx1-2, Nol4, Nop10, Nudt16l2, Ola1, Pank1, Pdcd2l, Pnma2, Pnma3, Polr1a, Polr1d, Polr1f, Polr1h, Polr2e, Polr2f, Polr2h, Polr2i, Polr2k, Polr2l, Ppan, Ppp1ca, Ppp1cb, Ppp1r26,
Pspc1, Rad17, Rasl10a, Rbbp6, Rbm14, Rbm4b, Rcc2, Rgs2, Rpp21, Rpp25, Rpp30, Rpp40, Rps11, Rps12, Rps15a, Rps16, Rps17, Rps2, Rps23, Rps24, Rps27, Rps28, Rps4x, Rps5, Rps8,
Scarna10, Scarna13, Scarna17, Scarna2, Scarna3a, Scarna3b, Scarna6, Scarna8, Scarna9, Senp5, Sertad3, Setx, Sin3a, Snhg7, Snora15, Snora17, Snora20, Snora21, Snora23, Snora24, Snora26, Snora28, Snora2b, Snora3, Snora30,
Snora31, Snora33, Snora34, Snora35, Snora36b, Snora41, Snora43, Snora44, Snora47, Snora52, Snora57, Snora5c, Snora61, Snora62, Snora64, Snora65, Snora68, Snora69, Snora70, Snora73a, Snora73b, Snora74a, Snora75, Snora78, Snora7a,
Snora81, Snora9, Snord100, Snord104, Snord107, Snord11, Snord110, Snord111, Snord116l12, Snord116l14, Snord116l9, Snord118, Snord12, Snord123, Snord13, Snord14a, Snord14c, Snord14d, Snord14e, Snord15a, Snord15b, Snord16a, Snord17, Snord19, Snord1a,
Snord1b, Snord1c, Snord2, Snord22, Snord23, Snord32a, Snord33, Snord34, Snord35a, Snord35b, Snord37, Snord38a, Snord42a, Snord42b, Snord43, Snord45b, Snord45c, Snord47, Snord49a, Snord49b, Snord4a, Snord52, Snord53, Snord55, Snord57,
Snord58b, Snord59a, Snord60, Snord61, Snord64, Snord65, Snord66, Snord67, Snord68, Snord69, Snord7, Snord70, Snord71, Snord72, Snord73a, Snord73b, Snord78, Snord8, Snord82, Snord83b, Snord85, Snord88a, Snord88c, Snord89, Snord90,
Snord91a, Snord92, Snord93, Snord94, Snord95, Snord96a, Snord98, Snord99, Spata24, Srbd1, Stau2, Stk35, Taf1a, Tdp2, Tex10, Tgs1, Tmub1, Toe1, Tsen15, Tsen2, Tsen34, Tsen54, Utp23, Wdr18, Wt1,
Ypel2, Ypel3, Ypel4, Zbtb11, Zfp106, Zfp277, Zfp385a, Zmat3

Genes annotated directly: located in, ISS; IEA; ISO (81):
- 1810009A15Rik (RIKEN cDNA 1810009A15 gene)
- Actr6 (ARP6 actin-related protein 6)
- Aen (apoptosis enhancing nuclease)
- Ang (angiogenin, ribonuclease, RNase A family, 5)
- Apex1 (apurinic/apyrimidinic endonuclease 1)
- Arfgef1 (ARF guanine nucleotide exchange factor 1)
- Arl4a (ADP-ribosylation factor-like 4A)
- Bend3 (BEN domain containing 3)
- Capn3 (calpain 3)
- Ccno (cyclin O)
- Cep85 (centrosomal protein 85)
- Ddx11 (DEAD/H box helicase 11)
- Ddx31 (DEAD/H box helicase 31)
- Ddx47 (DEAD box helicase 47)
- Ddx5 (DEAD box helicase 5)
- Eef1a1 (eukaryotic translation elongation factor 1 alpha 1)
- Emg1 (EMG1 N1-specific pseudouridine methyltransferase)
- Exosc3 (exosome component 3)
- Fmn2 (formin 2)
- Fmr1 (fragile X messenger ribonucleoprotein 1)
- Gcfc2 (GC-rich sequence DNA binding factor 2)
- Habp4 (hyaluronic acid binding protein 4)
- Hjurp (Holliday junction recognition protein)
- Isg20 (interferon-stimulated protein)
- Kat5 (K(lysine) acetyltransferase 5)
- Kif20b (kinesin family member 20B)
- Las1l (LAS1-like (S. cerevisiae))
- Mcrs1 (microspherule protein 1)
- Meaf6 (MYST/Esa1-associated factor 6)
- Med1 (mediator complex subunit 1)
- Mettl18 (methyltransferase like 18)
- Mrm2 (mitochondrial rRNA methyltransferase 2)
- Myc (Myc proto-oncogene, bHLH transcription factor)
- Nek11 (NIMA (never in mitosis gene a)-related expressed kinase 11)
- Noazfp (nucleolar atypical zinc finger)
- Nol9 (nucleolar protein 9)
- Nop14 (NOP14 nucleolar protein)
- Nop58 (NOP58 ribonucleoprotein)
- Nrde2 (nrde-2 necessary for RNA interference, domain containing)
- Nudt16 (nudix hydrolase 16)
- Oard1 (O-acyl-ADP-ribose deacylase 1)
- Oasl1 (2'-5' oligoadenylate synthetase-like 1)
- Pa2g4 (proliferation-associated 2G4)
- Pdcd2 (programmed cell death 2)
- Phf2 (PHD finger protein 2)
- Phf8 (PHD finger protein 8)
- Plk3 (polo like kinase 3)
- Pml (promyelocytic leukemia)
- Pnma1 (paraneoplastic antigen MA1)
- Pno1 (partner of NOB1 homolog)
- Pop7 (processing of precursor 7, ribonuclease P family, (S. cerevisiae))
- Ppid (peptidylprolyl isomerase D (cyclophilin D))
- Ptbp1 (polypyrimidine tract binding protein 1)
- Rpl3 (ribosomal protein L3)
- Rpl5 (ribosomal protein L5)
- Rpp38 (ribonuclease P/MRP 38 subunit)
- Rps10 (ribosomal protein S10)
- Rrp1b (ribosomal RNA processing 1B)
- Rrp7a (ribosomal RNA processing 7 homolog A)
- Rrp8 (ribosomal RNA processing 8)
- Rrp9 (ribosomal RNA processing 9, U3 small nucleolar RNA binding protein)
- Sap30l (SAP30-like)
- Sdcbp2 (syndecan binding protein (syntenin) 2)
- Sirt7 (sirtuin 7)
- Spin1 (spindlin 1)
- Tcim (transcriptional and immune response regulator)
- Tert (telomerase reverse transcriptase)
- Top2b (topoisomerase (DNA) II beta)
- Trmt10a (tRNA methyltransferase 10A)
- Trp53 (transformation related protein 53)
- Tut1 (terminal uridylyl transferase 1, U6 snRNA-specific)
- Usp36 (ubiquitin specific peptidase 36)
- Utp11 (UTP11 small subunit processome component)
- Utp14a (UTP14A small subunit processome component)
- Utp20 (UTP20 small subunit processome component)
- Utp4 (UTP4 small subunit processome component)
- Wdr12 (WD repeat domain 12)
- Xrn2 (5'-3' exoribonuclease 2)
- Zfp593 (zinc finger protein 593)
- Zfp655 (zinc finger protein 655)
- Zpr1 (ZPR1 zinc finger)

Genes annotated directly: is active in, IBA (13):
- Tent4a (terminal nucleotidyltransferase 4A)
- Nop9 (NOP9 nucleolar protein)
- Eif4a3 (eukaryotic translation initiation factor 4A3)
- Eif4a3l2 (eukaryotic translation initiation factor 4A3 like 2)
- Adad2 (adenosine deaminase domain containing 2)
- Parp3 (poly (ADP-ribose) polymerase family, member 3)
- Cdc14a (CDC14 cell division cycle 14A)
- Lsm6 (LSM6 homolog, U6 small nuclear RNA and mRNA degradation associated)
- Adad1 (adenosine deaminase domain containing 1)
- Npm2 (nucleophosmin/nucleoplasmin 2)
- Adarb2 (adenosine deaminase, RNA-specific, B2)
- Gpatch4 (G patch domain containing 4)
- Eif4a3l1 (eukaryotic translation initiation factor 4A3 like 1)

Genes annotated directly: is active in, IBA | located in, ISS; IEA; ISO (21):
- Ccdc86 (coiled-coil domain containing 86)
- Ddx18 (DEAD box helicase 18)
- Ddx27 (DEAD box helicase 27)
- Ddx54 (DEAD box helicase 54)
- Dimt1 (DIM1 rRNA methyltransferase and ribosome maturation factor)
- Ebna1bp2 (EBNA1 binding protein 2)
- Endov (endonuclease V)
- Nol11 (nucleolar protein 11)
- Nol8 (nucleolar protein 8)
- Nom1 (nucleolar protein with MIF4G domain 1)
- Nop2 (NOP2 nucleolar protein)
- Nsun5 (NOL1/NOP2/Sun domain family, member 5)
- Pum3 (pumilio RNA-binding family member 3)
- Rbis (ribosomal biogenesis factor)
- Rpf1 (ribosome production factor 1 homolog)
- Rpp14 (ribonuclease P 14 subunit)
- Rrp36 (ribosomal RNA processing 36)
- Sdad1 (SDA1 domain containing 1)
- Spty2d1 (SPT2 chromatin protein domain containing 1)
- Urb1 (URB1 ribosome biogenesis 1 homolog (S. cerevisiae))
- Zcchc4 (zinc finger, CCHC domain containing 4)

Genes annotated directly: located in, ISO; IEA (7):
Abl1 Gtf2h5 Imp3 Lrp1 Mars1 Srp19 Srp68

Genes annotated directly: is active in, IBA | located in, IEA; ISO (40):
Brix1, Bud23, C1d, Cdc14b, Cdkn2aip, Ddx50, Ddx55, Dedd2, Dnttip2, Exosc4, Exosc5, Exosc6, Ftsj3, Gnl2, Gnl3l, Grwd1, Gtpbp4, Katnbl1, Mak16, Mphosph6, Mrto4, Nip7, Nkrf, Noc2l, Nol7,
Nop16, Nsa2, Pop5, Rbm28, Rbm34, Rdm1, Rpf2, Rrp12, Rsl24d1, Tbl3, Tent4b, Top1, Urb2, Wdr75, Zcchc9

Shown not to apply (29):
- Sun1 (Sad1 and UNC84 domain containing 1): located in, IDA PMID:12036294
- Ehmt2 (euchromatic histone lysine N-methyltransferase 2): located in, IDA PMID:16702210
- Midn : located in, ISO PMID:24187134
- Smarca4 : located in, IDA PMID:10318760
- Trim28 (tripartite motif-containing 28): located in, IDA PMID:10562550
- Srp54a (signal recognition particle 54A): located in, ISO
- L3mbtl1 (L3MBTL1 histone methyl-lysine binding protein): located in, ISS
- Lmo1 (LIM domain only 1): located in, IDA PMID:1703797
- H1f4 (H1.4 linker histone, cluster member): located in, IDA PMID:22868987
- H1f8 (H1.8 linker histone): located in, IDA PMID:22868987
- Phf5a (PHD finger protein 5A): located in, IDA PMID:12054543
- Eya2 (EYA transcriptional coactivator and phosphatase 2): located in, IDA PMID:11700312
- H1f0 (H1.0 linker histone): located in, IDA PMID:22868987
- Brd4 (bromodomain containing 4): located in, IDA PMID:16109376
- Ak6 (adenylate kinase 6): located in, ISS
- Cdk5 (cyclin dependent kinase 5): located in, IDA PMID:3627430
- Trim24 (tripartite motif-containing 24): located in, IDA PMID:10318760
- Wiz (widely-interspaced zinc finger motifs): located in, IDA PMID:16702210
- Mbd2 (methyl-CpG binding domain protein 2): located in, IDA PMID:17546630
- Wrn : located in, IDA PMID:11420665
- Ccnt1 (cyclin T1): located in, ISO PMID:16109376
- Mbd3 (methyl-CpG binding domain protein 3): located in, IDA PMID:17546630
- Polr2a (polymerase (RNA) II (DNA directed) polypeptide A): located in, ISO PMID:16109376
- Sirt6 (sirtuin 6): located in, ISS
- Hinfp (histone H4 transcription factor): located in, ISS
- Trp53inp1 (transformation related protein 53 inducible nuclear protein 1): located in, IDA PMID:11557757
- Wbp11 (WW domain binding protein 11): located in, IDA PMID:14640981
- Mbd1 (methyl-CpG binding domain protein 1): located in, IDA PMID:17546630
- Kat7 (K(lysine) acetyltransferase 7): located in, ISS

Complexes and other annotated entities (3):
- B-WICH chromatin remodelling complex: located in, NAS PMID:23555303
- Caspase-2 PIDDosome: located in, NAS PMID:28432080
- NoRC chromatin remodelling complex: located in, NAS PMID:16678107

Further genes annotated to more specific terms (123):
- Rgs22 (regulator of G-protein signalling 22)
- Timm44 (translocase of inner mitochondrial membrane 44)
- Ezr (ezrin)
- Dusp11 (dual specificity phosphatase 11 (RNA/RNP complex 1-interacting))
- Ager (advanced glycosylation end product-specific receptor)
- Prmt7 (protein arginine N-methyltransferase 7)
- Snrpb2 (U2 small nuclear ribonucleoprotein B)
- Ip6k2 (inositol hexaphosphate kinase 2)
- Mrpl23 (mitochondrial ribosomal protein L23)
- Mllt1 (myeloid/lymphoid or mixed-lineage leukemia; translocated to, 1)
- Bnc2 (basonuclin zinc finger protein 2)
- Vdr (vitamin D (1,25-dihydroxyvitamin D3) receptor)
- Rai14 (retinoic acid induced 14)
- Hoxb5 (homeobox B5)
- Lbr (lamin B receptor)
- Taf4b (TATA-box binding protein associated factor 4b)
- Herc4 (hect domain and RLD 4)
- Fam111a (family with sequence similarity 111, member A)
- Foxa1 (forkhead box A1)
- Cc2d1a (coiled-coil and C2 domain containing 1A)
- Usp44 (ubiquitin specific peptidase 44)
- Rae1 (ribonucleic acid export 1)
- Spata2 (spermatogenesis associated 2)
- Rsad2 (radical S-adenosyl methionine domain containing 2)
- Specc1 (sperm antigen with calponin homology and coiled-coil domains 1)
- Tax1bp3 (Tax1 (human T cell leukemia virus type I) binding protein 3)
- Nedd1 (neural precursor cell expressed, developmentally down-regulated gene 1)
- Ip6k1 (inositol hexaphosphate kinase 1)
- Zfp385b (zinc finger protein 385B)
- Csnk2b (casein kinase 2, beta polypeptide)
- Acaca (acetyl-Coenzyme A carboxylase alpha)
- Txnrd1 (thioredoxin reductase 1)
- Lipa (lipase A, lysosomal acid type)
- Fhit (fragile histidine triad gene)
- Depdc1a (DEP domain containing 1a)
- Esrra (estrogen related receptor, alpha)
- Map3k14 (mitogen-activated protein kinase kinase kinase 14)
- Jazf1 (JAZF zinc finger 1)
- Rreb1 (ras responsive element binding protein 1)
- Malt1 (MALT1 paracaspase)
- Tiam2 (T cell lymphoma invasion and metastasis 2)
- Nhej1 (non-homologous end joining factor 1)
- Timm13 (translocase of inner mitochondrial membrane 13)
- Zfp112 (zinc finger protein 112)
- Zfp174 (zinc finger protein 174)
- Kdm5d (lysine demethylase 5D)
- Pex14 (peroxisomal biogenesis factor 14)
- Carf (calcium response factor)
- Rpl21 (ribosomal protein L21)
- Wdr33 (WD repeat domain 33)
- Chchd1 (coiled-coil-helix-coiled-coil-helix domain containing 1)
- Dcaf1 (DDB1 and CUL4 associated factor 1)
- Ccr2 (C-C motif chemokine receptor 2)
- Ubd (ubiquitin D)
- Ift54 (intraflagellar transport 54)
- Deaf1 (DEAF1, transcription factor)
- Ppara (peroxisome proliferator activated receptor alpha)
- Nfkbie (nuclear factor of kappa light polypeptide gene enhancer in B cells inhibitor, epsilon)
- Polr1c (polymerase (RNA) I polypeptide C)
- Stn1 (STN1, CST complex subunit)
- Kdm4a (lysine (K)-specific demethylase 4A)
- Gtf3c3 (general transcription factor IIIC, polypeptide 3)
- Dab2 (disabled 2, mitogen-responsive phosphoprotein)
- Kif7 (kinesin family member 7)
- Syne2 (spectrin repeat containing, nuclear envelope 2)
- Znrf2 (zinc and ring finger 2)
- Crx (cone-rod homeobox)
- Dclre1a (DNA cross-link repair 1A)
- Plrg1 (pleiotropic regulator 1)
- Aff4 (AF4/FMR2 family, member 4)
- Thap1 (THAP domain containing, apoptosis associated protein 1)
- Rpain (RPA interacting protein)
- Uso1 (USO1 vesicle docking factor)
- Cd2bp2 (CD2 cytoplasmic tail binding protein 2)
- Snai1 (snail family zinc finger 1)
- Clec3b (C-type lectin domain family 3, member b)
- Yy1 (YY1 transcription factor)
- Leo1 (Leo1, Paf1/RNA polymerase II complex component)
- Ddx46 (DEAD box helicase 46)
- Smad7 (SMAD family member 7)
- Mbd6 (methyl-CpG binding domain protein 6)
- Mri1 (methylthioribose-1-phosphate isomerase 1)
- Cntnap5c (contactin associated protein-like 5C)
- Cdk7 (cyclin dependent kinase 7)
- Akna (AT-hook transcription factor)
- Fkbp6 (FK506 binding protein 6)
- Pak6 (p21 (RAC1) activated kinase 6)
- Btbd10 (BTB domain containing 10)
- Otp (orthopedia homeobox)
- Paf1 (Paf1, RNA polymerase II complex component)
- Nuak1 (NUAK family, SNF1-like kinase, 1)
- Atp5mj (ATP synthase membrane subunit j)
- Ankrd1 (ankyrin repeat domain 1)
- Cd2ap (CD2-associated protein)
- Nr4a1 (nuclear receptor subfamily 4, group A, member 1)
- Trerf1 (transcriptional regulating factor 1)
- Ube2n (ubiquitin-conjugating enzyme E2N)
- Fblim1 (filamin binding LIM protein 1)
- Rerg (RAS-like, estrogen-regulated, growth-inhibitor)
- Cntnap5b (contactin associated protein-like 5B)
- Orc6 (origin recognition complex, subunit 6)
- Camk4 (calcium/calmodulin-dependent protein kinase IV)
- Eef1d (eukaryotic translation elongation factor 1 delta)
- Kit (Kit proto-oncogene receptor tyrosine kinase)
- Casp7 (caspase 7)
- Ttc8 (tetratricopeptide repeat domain 8)
- Cemip (cell migration inducing protein, hyaluronan binding)
- Thyn1 (thymocyte nuclear protein 1)
- Nfic (nuclear factor I/C)
- Sesn1 (sestrin 1)
- Foxj2 (forkhead box J2)
- Stox1 (storkhead box 1)
- Ino80c (INO80 complex subunit C)
- Wdr36 (WD repeat domain 36)
- Cntnap5a (contactin associated protein-like 5A)
- Apex2 (apurinic/apyrimidinic endonuclease 2)
- Nfib (nuclear factor I/B)
- Tbp (TATA box binding protein)
- Trim41 (tripartite motif-containing 41)
- Arhgap32 (Rho GTPase activating protein 32)
- Bcl9l (B cell CLL/lymphoma 9-like)
- Rnmt (RNA (guanine-7-) methyltransferase)
- Traf4 (TNF receptor associated factor 4)
